Kinase: EPHA1 (EPH receptor A1)
Species: Homo sapiens
Database: KEA3, BioGRID 2021 library
Content: binding partners from BioGRID

Interacting proteins (81):
AARS2, ACOT9, ALK, AP3M1, ARMC9, BTAF1, CAMK1, CAND2, CKAP5, CTDSP2, DAPK1, DIAPH3, DUSP14, DYM, DYNC2H1, DYNC2LI1, EIF2B2, EIF2B3, EIF2B4, EIF2B5, EIF4G3, ELMO2, ERBB2, EXOC5, EXOC6B,
EXOC7, EXOC8, FAM114A2, GBF1, GJB1, GPN3, GSDME, GTPBP3, HAUS7, HEATR3, HIP1R, HOOK2, HRAS, HSP90AA1, IQCB1, KIF14, KNTC1, KRAS, LRBA, LTN1, MAP3K1, MIGA1, MTHFR, MTMR14, NCAPD3,
NCAPG2, NCAPH2, NF1, NOP9, NUCB1, OPA1, PBXIP1, PEX19, PRKDC, PTPN11, RELCH, RINT1, RRP1, SAAL1, SLC39A11, SMC2, SMG1, SMG8, SMG9, SMURF1, STAG1, STK17B, TBC1D9, TNPO2, TPTE,
TRIM25, USP34, VPS16, WDR13, XPO4, XPOT
